# glutamate catabolic process via 2-oxoglutarate (GO:0006539)

Organism: Mus musculus
Source: miEAA, GO Annotations indirect mature

microRNAs (1):
mmu-miR-181a-5p
